Disease: Hereditary Malignant Neoplasm
Species: Homo sapiens
Database: DisGeNET, all sources
UMLS: C1333600
Class: Neoplastic Process

Score 0.1 to 0.3 (4):
- PTEN (phosphatase and tensin homolog)
- BRCA1 (BRCA1 DNA repair associated)
- BRCA2 (BRCA2 DNA repair associated)
- TP53 (tumor protein p53)

Score below 0.1, mostly text-mined (59):
- BAP1 (BRCA1 associated deubiquitinase 1)
- MEN1 (menin 1)
- MLH1 (mutL homolog 1)
- MRC1 (mannose receptor C-type 1)
- RET (ret proto-oncogene)
- ARL11 (ARF like GTPase 11)
- CDKN2A (cyclin dependent kinase inhibitor 2A)
- MSH2 (mutS homolog 2)
- PALB2 (partner and localizer of BRCA2)
- NBN (nibrin)
- PMS2 (PMS1 homolog 2, mismatch repair system component)
- VHL (von Hippel-Lindau tumor suppressor)
- ATM (ATM serine/threonine kinase)
- BLM (BLM RecQ like helicase)
- BRAF (B-Raf proto-oncogene, serine/threonine kinase)
- CDH1 (cadherin 1)
- MSH6 (mutS homolog 6)
- MRE11 (MRE11 double strand break repair nuclease)
- NLRP2 (NLR family pyrin domain containing 2)
- PARP1 (poly(ADP-ribose) polymerase 1)
- PARP4 (poly(ADP-ribose) polymerase family member 4)
- APC (APC regulator of Wnt signaling pathway)
- BARD1 (BRCA1 associated RING domain 1)
- CDK4 (cyclin dependent kinase 4)
- CDKN2B (cyclin dependent kinase inhibitor 2B)
- CHGA (chromogranin A)
- CMM (cutaneous malignant melanoma/dysplastic nevus)
- COL11A2 (collagen type XI alpha 2 chain)
- ERBB2 (erb-b2 receptor tyrosine kinase 2)
- GABPA (GA binding protein transcription factor subunit alpha)
- GCG (glucagon)
- GNAQ (G protein subunit alpha q)
- HPT (hypoparathyroidism)
- IGF1 (insulin like growth factor 1)
- MDM2 (MDM2 proto-oncogene)
- MAP3K11 (mitogen-activated protein kinase kinase kinase 11)
- MUC1 (mucin 1, cell surface associated)
- MUTYH (mutY DNA glycosylase)
- MYC (MYC proto-oncogene, bHLH transcription factor)
- NF2 (NF2, moesin-ezrin-radixin like (MERLIN) tumor suppressor)
- NFE2L2 (NFE2 like bZIP transcription factor 2)
- PTCH1 (patched 1)
- RAD51 (RAD51 recombinase)
- SDHA (succinate dehydrogenase complex flavoprotein subunit A)
- TGFBR1 (transforming growth factor beta receptor 1)
- XRCC2 (X-ray repair cross complementing 2)
- CLDN10 (claudin 10)
- RAD50 (RAD50 double strand break repair protein)
- TOPBP1 (DNA topoisomerase II binding protein 1)
- CAPN10 (calpain 10)
- CHEK2 (checkpoint kinase 2)
- MED18 (mediator complex subunit 18)
- PDXP (pyridoxal phosphatase)
- BRCA3
- CDC73 (cell division cycle 73)
- BRIP1 (BRCA1 interacting DNA helicase 1)
- CYGB (cytoglobin)
- PARP4P2 (poly(ADP-ribose) polymerase family member 4 pseudogene 2)
- H3P10 (H3 histone pseudogene 10)
